GO term: cranial nerve development
Species: Homo sapiens
Database: Gene Ontology annotations
Description: The process whose specific outcome is the progression of the cranial nerves over time, from its formation to the mature structure. The cranial nerves are composed of twelve pairs of nerves that emanate from the nervous tissue of the hindbrain. These nerves are sensory, motor, or mixed in nature, and provide the motor and general sensory innervation of the head, neck and viscera. They mediate vision, hearing, olfaction and taste and carry the parasympathetic innervation of the autonomic ganglia that control visceral functions.
Identifier: GO:0021545
Parent terms: is a nerve development
Child terms with annotated genes: olfactory nerve development (6); optic nerve development (9); oculomotor nerve development (3); trochlear nerve development (1); trigeminal nerve development (12); abducens nerve development (2); facial nerve development (7); vestibulocochlear nerve development (9); vagus nerve development (1); cranial nerve morphogenesis (19); cranial nerve maturation (3); lateral line nerve development (1); cranial ganglion development (5)
Aspect: biological process
Evidence codes: IBA biological aspect of ancestor; IEA electronic annotation; IMP mutant phenotype; ISS sequence or structural similarity

Genes annotated directly (2):
- CHD7 (chromodomain helicase DNA binding protein 7): involved in, IMP PMID:9556299; IBA; IEA
- ERBB3 (erb-b2 receptor tyrosine kinase 3): involved in, ISS

Further genes annotated to more specific terms (38):
- ACKR3 (atypical chemokine receptor 3)
- ATOH7 (atonal bHLH transcription factor 7)
- ATP8B1 (ATPase phospholipid transporting 8B1)
- CHRNB2 (cholinergic receptor nicotinic beta 2 subunit)
- CNGB1 (cyclic nucleotide gated channel subunit beta 1)
- CTNNB1 (catenin beta 1)
- DCANP1 (dendritic cell associated nuclear protein 1)
- EGR2 (early growth response 2)
- HOXA1 (homeobox A1)
- ISL1 (ISL LIM homeobox 1)
- KCNA2 (potassium voltage-gated channel subfamily A member 2)
- KCNC1 (potassium voltage-gated channel subfamily C member 1)
- KCNC2 (potassium voltage-gated channel subfamily C member 2)
- LPAR1 (lysophosphatidic acid receptor 1)
- MAFB (MAF bZIP transcription factor B)
- NEUROG1 (neurogenin 1)
- NKX2-2 (NK2 homeobox 2)
- NPR2 (natriuretic peptide receptor 2)
- NRP1 (neuropilin 1)
- NRP2 (neuropilin 2)
- NTRK1 (neurotrophic receptor tyrosine kinase 1)
- PAX2 (paired box 2)
- PHOX2A (paired like homeobox 2A)
- PHOX2B (paired like homeobox 2B)
- PLXNA1 (plexin A1)
- PLXNA3 (plexin A3)
- PLXNA4 (plexin A4)
- POU4F1 (POU class 4 homeobox 1)
- SALL1 (spalt like transcription factor 1)
- SEMA3A (semaphorin 3A)
- SEMA3F (semaphorin 3F)
- SIX1 (SIX homeobox 1)
- SIX4 (SIX homeobox 4)
- SLC24A4 (solute carrier family 24 member 4)
- TBX1 (T-box transcription factor 1)
- TFAP2A (transcription factor AP-2 alpha)
- TIFAB (TIFA inhibitor)
- TMEM126A (transmembrane protein 126A)
